Set: MP_ABNORMAL_EXTERNAL_NARES_MORPHOLOGY
Species: Mus musculus
Database: MSigDB 2026.2.Mm, Mammalian Phenotype Ontology
Description: any structural anomaly of the anterior opening to the nasal cavity
Exact source: MP:0002235

Members (5):
Alx1, Pax6, Sfn, Six1, Twsg1
